Organism: Homo sapiens
Source: miEAA, GO Annotations indirect mature

microRNAs (40):
- hsa-miR-1269a
- hsa-miR-1269b
- hsa-miR-1304-3p
- hsa-miR-1306-5p
- hsa-miR-1343-3p
- hsa-miR-143-5p
- hsa-miR-155-5p
- hsa-miR-23a-5p
- hsa-miR-23b-5p
- hsa-miR-373-3p
- hsa-miR-4264
- hsa-miR-4466
- hsa-miR-4529-3p
- hsa-miR-4695-3p
- hsa-miR-4772-3p
- hsa-miR-4797-3p
- hsa-miR-498-5p
- hsa-miR-5001-3p
- hsa-miR-5009-5p
- hsa-miR-5089-3p
- hsa-miR-509-3p
- hsa-miR-5571-3p
- hsa-miR-569
- hsa-miR-6499-3p
- hsa-miR-660-3p
- hsa-miR-6736-3p
- hsa-miR-6742-3p
- hsa-miR-675-5p
- hsa-miR-6778-3p
- hsa-miR-6783-3p
- hsa-miR-6787-3p
- hsa-miR-6791-3p
- hsa-miR-6829-3p
- hsa-miR-6836-3p
- hsa-miR-6852-5p
- hsa-miR-6854-5p
- hsa-miR-6890-3p
- hsa-miR-8058
- hsa-miR-935
- hsa-miR-939-3p

microRNA set: acyl-coenzyme A diphosphatase activity (GO:0106399)
